# SM3L.aa

Organism: Caenorhabditis elegans
Source: WormBase anatomy annotations

post-embryonic cell of pedigree SM3L.aa

Genes expressed here (1):
- dig-1 (Mesocentin): WBPaper00028377

Identifier: WBbt:0007337
Parent terms: is a post-embryonic cell
